Organism: Homo sapiens
Source: Enrichr library Rummagene kinases
Set type: gene sets mined from supplementary tables of open-access papers
Resource: https://rummagene.com/

Genes (40):
NEK8, NIPBL, NPHP1, NPHP3, NPHP4, NPHS1, NPHS2, NR3C2, OCRL, OFD1, PAX2, PDSS2, PEX1, PEX10, PEX12, PEX13, PEX14, PEX16, PEX19, PEX2, PEX26, PEX3, PEX5, PEX6, PEX7,
PHEX, PIGA, PIGT, PKD1, PKD2, PKHD1, PLCE1, PMM2, PNP, PRPS1, PTPN22, PTPRO, REN, RET, ROBO2

Gene set: PMC8665482-12882 2021 2553 MOESM1 ESM.docx-0-NEK1 NEK1
Study: PMC8665482
